# PD148114

Organism: Homo sapiens
Source: Probes & Drugs

Targets (25):
- ALDH1A1 (aldehyde dehydrogenase 1 family member A1): biochemical pActivity 4.6
- APAF1 (apoptotic peptidase activating factor 1): biochemical pActivity 5.5
- ATG4B (autophagy related 4B cysteine peptidase): biochemical pActivity 5.0
- BLM (BLM RecQ like helicase): biochemical pActivity 4.85
- CASP3 (caspase 3): biochemical pActivity 5.35
- FBXO3 (F-box protein 3): biochemical pActivity 6.35
- FTL (ferritin light chain): biochemical pActivity 4.6
- GALK1 (galactokinase 1): biochemical pActivity 5.12
- HKDC1 (hexokinase domain containing 1): biochemical pActivity 5.68
- HSP90AA1 (heat shock protein 90 alpha family class A member 1): biochemical pActivity 6.01
- HTT (huntingtin): biochemical pActivity 4.8
- KMT2A (lysine methyltransferase 2A): biochemical pActivity 4.75
- LMNA (lamin A/C): biochemical pActivity 4.95
- MAPK1 (mitogen-activated protein kinase 1): biochemical pActivity 4.4
- MAPT (microtubule associated protein tau): biochemical pActivity 4.62
- MCL1 (MCL1 apoptosis regulator, BCL2 family member): biochemical pActivity 5.78
- MEN1 (menin 1): biochemical pActivity 4.75
- NPSR1 (neuropeptide S receptor 1): biochemical pActivity 5.0
- RORC (RAR related orphan receptor C): biochemical pActivity 5.03
- SENP6 (SUMO specific peptidase 6): biochemical pActivity 6.13
- SENP7 (SUMO specific peptidase 7): biochemical pActivity 5.69
- SENP8 (SUMO peptidase family member, NEDD8 specific): biochemical pActivity 5.86
- TDP2 (tyrosyl-DNA phosphodiesterase 2): biochemical pActivity 5.73
- TGR: biochemical pActivity 4.7
- THRB (thyroid hormone receptor beta): biochemical pActivity 4.5
